Organism: Homo sapiens
Source: Probes & Drugs

Targets (4):
- GRIN2A (glutamate ionotropic receptor NMDA type subunit 2A): cellular pActivity 4.77
- GRIN2C (glutamate ionotropic receptor NMDA type subunit 2C): cellular pActivity 4.52
- GRIN1 (glutamate ionotropic receptor NMDA type subunit 1): cellular pActivity 4.77
- GRIN2B (glutamate ionotropic receptor NMDA type subunit 2B): cellular pActivity 7.46

Compound: PD181990
